Organism: Bos taurus
Source: Gene Ontology annotations
Aspect: biological process
Evidence codes: IBA biological aspect of ancestor; IEA electronic annotation

Genes annotated directly (1):
- CHD7 (chromodomain helicase DNA binding protein 7): involved in, IBA

Genes annotated directly: involved in, IEA (5):
- TRIP6 (thyroid hormone receptor interactor 6)
- CASP8 (caspase 8)
- LRP6 (LDL receptor related protein 6)
- PKD2 (polycystin 2, transient receptor potential cation channel)
- FGFR2 (fibroblast growth factor receptor 2)

Further genes annotated to more specific terms (124):
- WNT5A (Wnt family member 5A)
- BMP7 (bone morphogenetic protein 7)
- ARNT2 (aryl hydrocarbon receptor nuclear translocator 2)
- SULF1 (sulfatase 1)
- HOXD9 (homeobox D9)
- PLK4 (polo like kinase 4)
- HOXC11 (homeobox C11)
- PEF1 (penta-EF-hand domain containing 1)
- CNOT1 (CCR4-NOT transcription complex subunit 1)
- VPS54 (VPS54 subunit of GARP complex)
- FOXF1 (forkhead box F1)
- TFEB (transcription factor EB)
- VIM (vimentin)
- FLCN (folliculin)
- HAND2 (heart and neural crest derivatives expressed 2)
- COBL (cordon-bleu WH2 repeat protein)
- HOXC9 (homeobox C9)
- HOXA1 (homeobox A1)
- IGF2 (insulin like growth factor 2)
- MESP2 (mesoderm posterior bHLH transcription factor 2)
- NPM2 (nucleophosmin/nucleoplasmin 2)
- BMP4 (bone morphogenetic protein 4)
- COL1A1 (collagen type I alpha 1 chain)
- MTHFD1L (methylenetetrahydrofolate dehydrogenase (NADP+ dependent) 1 like)
- HOXB4 (homeobox B4)
- HES1 (hes family bHLH transcription factor 1)
- FUZ (fuzzy planar cell polarity protein)
- DSP (desmoplakin)
- PLXNB2 (plexin B2)
- PLXNA2 (plexin A2)
- ZPR1 (ZPR1 zinc finger)
- FOXC2 (forkhead box C2)
- KAT5 (lysine acetyltransferase 5)
- OSR2 (odd-skipped related transciption factor 2)
- CRB2 (crumbs cell polarity complex component 2)
- BMPR2 (bone morphogenetic protein receptor type 2)
- TFAP2A (transcription factor AP-2 alpha)
- KLHL12 (kelch like family member 12)
- SULF2 (sulfatase 2)
- GATA3 (GATA binding protein 3)
- UCMA (upper zone of growth plate and cartilage matrix associated)
- ALDH1A2 (aldehyde dehydrogenase 1 family member A2)
- TGFB1 (transforming growth factor beta 1)
- NKX3-1 (NK3 homeobox 1)
- HOXA11 (homeobox A11)
- NASP (nuclear autoantigenic sperm protein)
- TMEM107 (transmembrane protein 107)
- NRBP1 (nuclear receptor binding protein 1)
- DEAF1 (DEAF1 transcription factor)
- HOXA2 (homeobox A2)
- GRHL2 (grainyhead like transcription factor 2)
- NOG (noggin)
- CHRD (chordin)
- LFNG (LFNG O-fucosylpeptide 3-beta-N-acetylglucosaminyltransferase)
- DACT1 (dishevelled binding antagonist of beta catenin 1)
- PKD1 (polycystin 1, transient receptor potential channel interacting)
- BAP1 (BRCA1 associated deubiquitinase 1)
- TBX18 (T-box transcription factor 18)
- DSCAML1 (DS cell adhesion molecule like 1)
- SIX1 (SIX homeobox 1)
- GGNBP2 (gametogenetin binding protein 2)
- PDGFRA (platelet derived growth factor receptor alpha)
- MEGF8 (multiple EGF like domains 8)
- NBN (nibrin)
- TBX2 (T-box transcription factor 2)
- HINFP (histone H4 transcription factor)
- NOLC1 (nucleolar and coiled-body phosphoprotein 1)
- TFAP2C (transcription factor AP-2 gamma)
- SCRIB (scribble planar cell polarity protein)
- GCM1 (glial cells missing transcription factor 1)
- HOPX (HOP homeobox)
- PLCG1 (phospholipase C gamma 1)
- HOXA3 (homeobox A3)
- FOXI3 (forkhead box I3)
- SIX4 (SIX homeobox 4)
- OSR1 (odd-skipped related transcription factor 1)
- FOXC1 (forkhead box C1)
- EDN1 (endothelin 1)
- KBTBD8 (kelch repeat and BTB domain containing 8)
- DVL1 (dishevelled segment polarity protein 1)
- MARCKS (myristoylated alanine rich protein kinase C substrate)
- RIPPLY3 (ripply transcriptional repressor 3)
- DLX2 (distal-less homeobox 2)
- E2F7 (E2F transcription factor 7)
- ATF2 (activating transcription factor 2)
- SSBP3 (single stranded DNA binding protein 3)
- SLC39A12 (solute carrier family 39 member 12)
- DLL1 (delta like canonical Notch ligand 1)
- TWIST1 (twist family bHLH transcription factor 1)
- NIPBL (NIPBL cohesin loading factor)
- LMO4 (LIM domain only 4)
- GJA1 (gap junction protein alpha 1)
- ADAM10 (ADAM metallopeptidase domain 10)
- TMED2 (transmembrane p24 trafficking protein 2)
- MESP1 (mesoderm posterior bHLH transcription factor 1)
- E2F8 (E2F transcription factor 8)
- EDNRA (endothelin receptor type A)
- WDR74 (WD repeat domain 74)
- ZP3 (zona pellucida glycoprotein 3)
- CUL4A (cullin 4A)
- LRP2 (LDL receptor related protein 2)
- TRAF6 (TNF receptor associated factor 6)
- HOXD11 (homeobox D11)
- ACVR1 (activin A receptor type 1)
- HAND1 (heart and neural crest derivatives expressed 1)
- IRX5 (iroquois homeobox 5)
- HORMAD1 (HORMA domain containing 1)
- CNOT3 (CCR4-NOT transcription complex subunit 3)
- TRIM71 (tripartite motif containing 71)
- PTCH1 (patched 1)
- SRF (serum response factor)
- SEMA3C (semaphorin 3C)
- CELSR1 (cadherin EGF LAG seven-pass G-type receptor 1)
- CNOT2 (CCR4-NOT transcription complex subunit 2)
- COL2A1 (collagen type II alpha 1 chain)
- FOXB1 (forkhead box B1)
- PHACTR4 (phosphatase and actin regulator 4)
- HOXD3 (homeobox D3)
- DYNC2I1 (dynein 2 intermediate chain 1)
- PRL (prolactin)
- HDAC3 (histone deacetylase 3)
- TCOF1 (treacle ribosome biogenesis factor 1)
- EIF4A3 (eukaryotic translation initiation factor 4A3)
- PRICKLE1 (prickle planar cell polarity protein 1)

GO term: chordate embryonic development
The process whose specific outcome is the progression of the embryo over time, from zygote formation through a stage including a notochord and neural tube until birth or egg hatching.
Identifier: GO:0043009
Parent terms: is a embryo development ending in birth or egg hatching
Child terms with annotated genes: in utero embryonic development (43); somitogenesis (13); neural plate development (1); neural crest formation (9); neural tube development (30); embryonic skeletal system development (32); pharyngeal system development (17)
